Organism: Mus musculus
Source: miEAA, miRWalk GO mature

microRNAs (6):
mmu-miR-181a-5p, mmu-miR-541-5p, mmu-miR-17-5p, mmu-miR-425-5p, mmu-miR-149-5p, mmu-miR-31-5p

microRNA set: GO0046825 regulation of protein export from nucleus
